Leukocyte, Fetal kidney
Homo sapiens, CellMarker 2.0

Cell Ontology: CL:0000738
Papers: Single-cell transcriptomics reveals gene expression dynamics of human fetal kidney development. PLoS biology 2019 (PMID 30789893)
Tissue: Fetal kidney
Condition: normal

Marker genes (4):
- LSP1 (lymphocyte specific protein 1): experiment (PMID 30789893)
- LST1 (leukocyte specific transcript 1): experiment (PMID 30789893)
- CORO1A (coronin 1A): experiment (PMID 30789893)
- CD53 (CD53 molecule): experiment (PMID 30789893)
